GATAD1 (GATA zinc finger domain containing 1) (part 2 of 5)
Homo sapiens, GTRD 20.06

Method: at least one ChIP-seq meta-cluster of the factor in the promoter, -1000 to +100 bp from the transcription start site

Bound genes, continued:
DNAH11, ATR, DCUN1D1, PDE4D-AS1, ATG4B, GTF3C4, ENSG00000261242, PIK3R1, GPHN, NECTIN3, MED31, ST20-MTHFS, ZFP91, AC004803.1, SNAPC4, PAXIP1, TRIP4, GSDMA, SYNRG, LINC01767, ITPRIP, YIPF1, GRK3-AS1, PIM3, RRAGA,
TLN1, AIRIM, UAP1, HTD2, EEF1A1P23, TRIM27, BICRA, AL512604.3, ENSG00000261427, SPNS1, LINC03235, AC068580.1, TMEM141, TAB2, TTC7A, SESN2, TAF12, ZSCAN2, LMBR1, RMI2, HTR5A, AC009309.1, SEPTIN10, AHNAK, ENSG00000282381,
QTGAL, AC138393.3, PNPLA6, MBTD1, TEF, ZSWIM8, EHD2, UQCC1, BRWD1, NUDC, CCDC174, MIR5087, CCDC134, PPIB, DUSP1, STX12, TPRG1L, PDIK1L, LEPR, LAMTOR1, CEP290, RTN4IP1, PALM, RPS12, C12orf76,
BNIP3, UBE2D1, SPACA6, RPRD1B, UBE3B, POFUT2, SRRM5, BRINP3-DT, RBMX, AC069213.1, AC137579.1, ZNF619, ACYP1, VAMP4, C5orf47, DOLPP1, POLDIP2, RPUSD1, MPST, GNG12-AS1, SREK1IP1, FKBP9, MYDGF, YTHDF3, SPPL2A,
UNG, MTG2, H2AC21, CBS, FIZ1, SORBS3, ENSG00000249216, C22orf46P, LINC01101, RALGPS2, WAS, CSE1L-DT, AC012065.1, MGAT4B, NFU1, MIR2113HG, FRG1HP, QSOX2, PDHA1P1, TYW2, MARCHF6-DT, AC087239.1, HACD2, MIR5093, SV2A,
TFRC, SPRY2, SELENOW, UPP2, NTAN1, HECTD1, AK7, MIR4309, LRRC40, PTGER4, CHCHD7, SRARP, TXNL4B, ZNF783, WDPCP, DHCR7, SDHAF1, ENSG00000164053, ANKRD39, RPE, SPRYD7, AC123595.2, FMC1-LUC7L2, FBXO43, FEZ2,
ENSG00000214999, DNAJB5, ENSG00000198948, CCDC18, FOXK2, VIM-AS1, RNF103, GBA1, GPX3, P2RY6, ZNF138, LCMT1-AS1, KRI1, DNAH14, TTPAL, LMTK3, PPM1D, DMKN, PM20D2, NHP2, ADAR, TCTN1, RAB23, LOC107984851, IKBKB,
RARS1, ZNF251, CPE, ZDHHC6, PRPF38A, TIPARP, PCF11, FBXO9, MSI2, BAZ2B, PCMTD2, DSE, SLC25A32, CEP350, MAGEF1, MAGEA12, GCLM, MZT1, RNU5A-1, PCCA, AC117394.2, ENSG00000232504, MIR375, CRELD1, ZNF875,
TPP1, INPP5E, ENSG00000256030, ENSG00000235081, GHET1, AC005786.2, ZFP82, RFC2, TMEM69, KATNB1, GRM2, AMBRA1, PITX3, PPP2R5D, AL139412.1, STARD6, DAAM1, LOC105369728, SNORD27, WARS2, PAIP2, AC074286.1, ERCC6L, ZNF345, MYH9-DT,
DBT, IDH3B, RPL26L1, PRRT2, MCM7, ENSG00000261423, SIN3A, EXT2, ENSG00000272172, TRNAU1AP, ENSG00000216331, TMEM94, AL162384.1, OTX1, PFDN5, HAT1, BTAF1, SNORA17A, APOH, DENND5B-AS1, HDGF, FOXO4, CD320, ERC1, ZNF571,
NDUFS2, FUT8, ZKSCAN7, LINS1, EIF3I, SBF1, RNVU1-21, NYAP1, NCKIPSD, JMJD1C, MOSPD2, ZNF37BP, ENSG00000283563, CDCA8, METTL4, F2RL1, ENSG00000258325, KLF10, GLT8D2, CCL20, ZNF271P, ENSG00000279322, LINC02458, RIOK2, CSDE1,
ANKRD42-DT, NKAPP1, EVA1C, NES, SLC28A2-AS1, CCDC112, SRP72P2, MORC3, HMG20A, DOCK7-DT, NDUFB5, UVSSA, MTREX, AL449423.1, DUXAP11, NAA80, LRRC8B, UNC80, MAPK8, ENSG00000257808, TYRO3, ENSG00000260774, TM2D2, ENSG00000223508, TBC1D22A,
NF2, NDUFAF1, USP8, C9orf72, ZNF512, KIF2A, MICOS10-DT, SUSD1, RAB2B, PAN3, ALDH18A1, SMIM7, AP4B1, XNDC1N, MPHOSPH9, FBXO38, ENSG00000214106, NAA15, KALRN, SLC44A3, UBE2J1, CDYL, MYCBP, ENSG00000261067, MSL1,
COPS8-DT, LINC01144, FRS2, NUDT15, POMK, TOLLIP, TRIM39, ENY2, IFT54, CPEB2, SLC4A2, CDK12, PGP, LINC03143, KIF18A, PPM1K, RIDA, NUDT3, SNORA73B, YES1, PAQR4, ENSG00000258665, ENSG00000238266, TMCC3, SFXN5,
LOC105372988, TSKU, MAGEH1, TMEM41B, RPS13, KPNB1-DT, ADTRP, YTHDF1, LUC7L, NFKBIL1, FAM227A, ENSG00000254027, ATP5F1E, CACNB1, AL356310.1, ENSG00000230641, ABL2, ATG14, ZMAT1, CCDC142, WSB2, RNA5SP19, ENSG00000260526, NDUFA8, MCRIP1,
ZNF189, MARS2, LINC02762, ENSG00000197536, OR6V1, RAB17-DT, PIP4P1, CXADR, CPVL, PPP4R2, METTL25B, SOX12, RPS21, TSR2, TRAPPC2L, TSR1, AC010319.3, LEF1-AS1, ENSG00000260669, RPL9P14, RFX7, ENSG00000272921, SNX10, FSCN1, MTRF1L,
GOLGB1, PABIR3, PIM1, LINC01273, SETD1A, RN7SL3, UBFD1, ADGRA3, E4F1, PLEKHO2, KIFBP, ENSG00000271443, ENO1-AS1, OSCAR, OXA1L, AC106874.1, AC080013.5, AC021016.3, RPL23, AHCYL1, HNRNPA3, ROCK1, VRTN, LINC03100, RNU1-38P,
TMCO6, IL32, MAP3K13, LRRC8D, USP30, RBM45, NUTM2B-AS1, ZNF416, ENSG00000255139, CHD1L, ACADSB, PRECSIT, KIFC3, C2CD3, LPCAT1, PAQR3, LYPLAL1-DT, STOM, ARFGAP2, SNX4, CNP, RPS27, CTSD, CORO6, USP40,
ENSG00000223546, ZNF84-DT, LSM14B, METAP1, MRPL57, RUSF1, RNU7-27P, ENSG00000224467, TRO, MAD2L1BP, IPMK, ENSG00000279546, FST, ACACA, ENSG00000231187, CBLL1-AS1, WWTR1, RNU4ATAC, NKRF, PARP2, TOR2A, ATP9B, KIAA2013, RPL17, APP,
CALM1, SMN2, MT2A, LOC124903031, POR, C2CD2L, ZSCAN20, EPM2A, ANKRD10, TYW5, KCNMB4, CDC45, TAF9, LCDR, ATF7-NPFF, TDP2, ENSG00000251516, RRP1, ATP13A2, INKA2, TMEM143, ZNF581, BTK, LCMT1, CDK11B,
AL080276.2, ARIH2, ENSG00000230695, NALF2, SLC25A25, H4C3, LOC124904642, RN7SL418P, TFAP2A, ENSG00000280890, ARPC2, SNAPC5, FBXL8, BRIP1, SLC25A16, GHRHR, SFSWAP, ZNF37A, IKBKB-DT, ZNF774, LYPLAL1, OSBPL7, ENSG00000259132, ATAD3B, AC107884.2,
GGCX, DNMT3B, ADAMTSL5, MRPS26, MGLL, MIB2, CHORDC1, TOMM40L, GMPPA, KCTD21, TBC1D12, H4C16, CHAF1B, B4GALT1, CHN2, TMEM67, TSC2, LSM8, ERO1A, HRC, RAB18, XPNPEP3, MAN1B1, AMPD2, PSMC4,
PAFAH1B3, HERPUD2-AS1, TDRKH, FEN1, MAP3K1, PRADC1, HRH3, FBXW11, AL590705.1, HAX1, CORO1C, KLF11, ENO1, NCR3LG1, SON, ENSG00000260493, CHM, PRH1, SPOCD1, CHD9, AL451085.1, CCNDBP1, ATP5IF1, AP001172.2, ABCA15P,
AC090115.1, CTSA, POLR1G, TNFAIP1, UBAC1, ENSG00000273217, SLFN12, ANKRD13D, SLC8B1, ETV4, AP001972.4, PRR12, EXO1, LINC02175, PITRM1, GNA15-DT, PTPN3, MCM9, GET1, AC012358.3, SUN2, ZNF84, LRRC28, BMPR1A, GOLGA7,
PPP6C, AC242988.1, SERPINB8, RNF128, RNF43, ZNF343, EXOSC3, ZNF107, EFHD1, VTI1A, RTTN, RAD51D, RASSF1, TSPAN3, ZNF778, ZCCHC7, ENSG00000267120, ZGPAT, TRAPPC6A, BOD1L1, PSMB7, ENSG00000264772, RDM1P5, DGKE, POLR2I,
STX10, RANBP9, FAM161A, ATAD5, PYURF, RNASEH1, CHUK, COG1, ATP6V1B2, ZNF354B, WDR37, RSBN1, ZNF202, TMTC2, C2orf76, SNHG25, ENSG00000236318, TCTA, KIAA0930, TMEM50B, LTV1, DMXL1, PRDX6, MIR574, B9D1,
EFNA1, MIR5708, AC020910.5, CHAC2, AC099343.2, BAIAP3, ULK4, ETV5, PITPNB, VWA7, ZNF613, NOA1, MUC13, PSMB6, IMPACT, ENSG00000266933, FDFT1, RAB4A, GJC2, CIAO1, TUSC1, SCAMP1-AS1, SUGP1, ENSG00000269749, CCDC28A-AS1,
CKAP2L, PTRH1, NAPG, SCG2, PIGB, GALK1, EML2, NR4A3, PTPMT1, C1orf74, FGGY, ZNF668, NIFK, POMZP3, AC064807.3, TIGD5, DEDD2, IRF2BP1, ETNK1-DT, ORMDL2, ENSG00000261420, CBLN3, GPATCH2, AC104777.1, RNF24,
CSNK2A1, LENG1, GLI4, LRP1, LOC102723324, ZNF780A, LINC02482, FAM220A, BUB1B, FAM86C2P, GREB1L, LCK, THAP12, NELFCD, POLR1C, PIGX, STK36, PPWD1, TMCC1-DT, CSTB, ENSG00000279114, UBR4, OTUD6B, PCMTD1, FAM114A2,
TOM1L2, VPS4A, SIL1, MARK4, COQ7-DT, ITGB1BP1, ENSG00000239523, ICMT, TFDP1, SLC7A11, TP53, GORAB-AS1, HNRNPLL, NREP, ENSG00000224786, MTM1, AC083880.1, PANK3, AC245014.3, PLA2G6, PPIL2, SLC30A6, CSTF3, NIPSNAP3B, MIA2-AS1,
TEAD1, ENSG00000266969, TCTN2, ENSG00000200084, NCOA5, MPPE1, ENSG00000260430, SETMAR, ZNF540, FHL3, KIAA0319L, ENSG00000225138, PCGF6, NKAIN4, SLC30A6-DT, PRMT6, NBPF25P, ENSG00000217372, UTP3, LOC100128770, GOT2, RAB11B-AS1, DMXL2, ATG4C, FBXO4,
NDUFC2, MIR4531, PTPA, AC073957.1, AL392172.1, MPZ, AC012676.3, CHST7, GOLGA2, AP3M2, NUP88, ENSG00000267314, ZNF485, ENSG00000270069, ENSG00000237166, PUS3, ENSG00000261645, CRY2, ZC3H3, HSD17B10, CDK5RAP2, VAC14, STRN, MAP2K7, ENSG00000232807,
ZSCAN25, SCAMP2, MIS12, SH2D6, NIPSNAP2, Z95114.4, CDC37L1-DT, SRSF6, ENOPH1, ELOC, WDR41, ZNF845, AFF4-DT, STAT3, ATP5MC3, ENSG00000237265, CPSF3, LINC01876, CTDSPL2, DDX42, VNN3P, ANAPC1, H1-2, MRI1, ZNF562,
STYXL1, PRELID1, GPR6, POLQ, SPAG5, CYP2W1, LMTK1, MCOLN1, VTRNA1-2, SAP30BP, ZBTB8A, CDK6-AS1, DNAJC5, NUDT21, CIB2, SLX4IP, ENSG00000273259, NRM, ZNF14, ARMC8, MED14, RNA5S11, CELF1, DLGAP5, ENSG00000279491,
ATAD1, ISL2, INKA1, TMEM120A, ENSG00000242337, XRCC1, GIGYF2, RPP38, OTULIN-DT, MACROD1, LRRC23, HSD17B7P2, RBM27-POU4F3, SRSF9, METTL14-DT, ENSG00000267422, TAFA2, AC090527.3, MADCAM1, SPACA5, TPRKB, WDR19, TMBIM6, ZNF165, TRIM4,
SWI5, ANKHD1-DT, MC5R, HECTD4, ZNF426-DT, SMARCAD1-DT, MED18, SLC25A15, DHODH, FLYWCH1, TIMM10, MRFAP1, HTR1A, BUB3, ATRN, ZNF500, TENT4B, ZNF414, GNPTG, DDX25, ABCB9, MTIF2, SEMA6A, TNKS2-DT, SNORD58B,
B4GAT1, ENSG00000260608, ALKBH4, DCP2, ESS2, BRD9P1, ENSG00000277072, CCDC154, MYO9B, BICD2, GUF1, LAMTOR4, REV3L, KLHL26, SVBP, SPMIP6, AL359711.2, NDUFB2, CHMP2B, ASNSD1, ENSG00000231154, ZNF222, ATF6, HEMK1, MIR193BHG,
LRRC49, RAB26, STARD10, MBD3, PTDSS1, CUL7, DHX36, POLG-DT, SELENOF, LINC01145, PHB1, IL34, ENSG00000267261, NAGK, PAN2, CAMK2B, CASP4, ENSG00000259595, SPOPL, RNF34, RPL21P42, UQCRQ, VESTAR, TRAPPC5, CHCHD5,
ENSG00000260352, ENSG00000261215, SLC2A4, DHFR2, EIF4E2, RO60, AC009163.7, ZFYVE1, SLC25A23, FYCO1, MPDU1-AS1, TMEM165, TP53BP2, TBCEL, HDAC4-AS1, RAB21, TRIM69, RILP, RPL10P15, SLC25A13, YTHDF2, CCDC127, PDAP1, SF3B5, PRKCE,
ZNG1E, PNRC1, ENSG00000259060, BPGM, NAV2, INCENP, LOC124900339, METTL25, NSA2, HIRIP3, RXFP4, ZNF350, DANCR, ESPL1, MRPL55, SNHG33, NISCH, AC022098.4, IFT80, PTMA, ENSG00000144785, DCAF8, METTL8, BARD1, DCTN6-DT,
MINDY2-DT, NDRG3, ZNF587B, PHYHIP, SKIDA1, AC025287.2, AGAP3, VPS72, CRTC3, ENSG00000255136, SUPT4H1, PRLHR, H2AC25, NUP58, C11orf97, CERS4, TEDC2, SIRT4, RIGI, C1GALT1C1, PDE4C, TSNAXIP1, ENSG00000259316, NR1D1, E2F3,
NUDT4, CASC3, RBM27, LRRC59, CSAG4, MED17, METTL23, NUBPL, ABL1, SYN1, ENSG00000267334, HSD17B1-AS1, SPRY1, MXD3, POLR3C, AURKA, KAT7, FBXO11, LINC02846, AGPS-DT, CCDC117, PEX16, RNVU1-14, FBXO31, USP24,
CCDC157, SEC63, PTRHD1, UBR3, EDEM2, AC134312.6, TMEM132A, MIF4GD, GALE, CALU, TATDN2, VDAC1, SNORD13, CDKL3, ENSG00000277653, FN1, ENSG00000272657, EARS2, PINK1, CEP170, ENSG00000253917, TRAPPC14, H2BC11, CYB5R1, FBXL14,
ENSG00000227589, GRK3, BAX, LANCL1, AC026471.4, NCK1, SNRNP70, MZT2B, BRD10, HGS, ENSG00000265818, BEST1, VTI1B, ASPH, EIF2B5, CERS6, NPHS1, NME6, AC128709.3, NEDD1, DISP2, KCNH4, NLK, ENSG00000280233, ANKRD20A5P,
PPP4R3A, DIS3L, VPS4B, LOC101929698, METTL2B, DDX11L10, SCIRT, AL627230.4, RPL19, RPL23AP7, GPER1, ENSG00000269921, STAG2, METTL2A, TNPO1, PPM1N, FNDC3B, ENSG00000188185, ZNF594-DT, STT3A, TSPOAP1, ENSG00000213888, AP3S1, GRINA, PIK3IP1,
AL136301.1, ARHGAP21, AC106028.4, PEX11B, ZNF691, AC106028.2, PAAF1, TP53TG1, GATAD2A, SSH2, CENPA, PRKAR1B, CTNNBL1, DHX29, IFITM2, BLOC1S5-TXNDC5, RPA3, C1QTNF1, TRAPPC12, C6orf62, CASP9, RNA5SP477, MEGF8, SCYL3, ENSG00000255267,
ADAT2, FAM228B, H3C7, GRK4, ENSG00000257135, AC005332.4, ZNF232, SYT5, SUGCT, NPLOC4, ENSG00000282682, DDX49, SRP68, MT-ATP6, POLE2, TIMELESS, SLC11A2, CD300C, WARS1, KIF27, GRWD1, TPD52, TAF13, GGA3, P3H4,
STPG1, SPEF2, TMEM220, LACTB, ILRUN, GXYLT1, RN7SL736P, ZNF544, ATP1B1, CCT2, LRCH4, RAD51B, YIF1A, FAM86B3P, EVL, PCSK7, RNU11, MRPS30, RORA, ENSG00000234350, CD46, MACROH2A1, LINC02897, ENSG00000262801, FRG1JP,
TROAP, ZNF25-DT, AC092720.1, MTX2, UBA2, AC024651.2, GOLGA5, TREX2, DTWD1, ATP5MF-PTCD1, DLX6, RAB17, MYC, PDCD11, TECPR2, OIP5, ADGRL1-AS1, ARHGAP29, IL17RD, MEIS2, TMPO-AS1, FAM43B, UQCC4, OSR2, DDX55,
PCYT1A, CDKN2D, CUL2, LINC02210-CRHR1, ENSG00000279368, POM121C, ATOSB, RECQL5, HNRNPR, ENSG00000270024, CLDN16, ENSG00000244513, ESR2, MIR378D2HG, IP6K2, RUNDC1, UBE2Q1, UTP23, ENSG00000279407, NIPAL3, ZNF664, IDH3A, FYTTD1, RUNDC3A, PIP4K2B,
BBLN, PSTK, SNHG16, MAP4K3, OSGEPL1, PPP1R3E, STK32C, ZNF106, ARHGEF12, TMUB1, VPS51, SPPL3, SNHG12, PSPC1, PSMD13, PDXDC1, NFATC4, SLC7A5, PDP1, RHOBTB3, BACH2, IL23A, DCTN3, RNF145, RFX1,
C8orf82, NUDT16, EZR-AS1, PIP5K1B, NCEH1, ENSG00000260233, VAV3, TIMM21, TAGLN2, TMEM102, IQGAP2, TMEM45A, MCTS2, ENSG00000260000, C18orf32, SEC24B, ZNF614, AC012615.5, ZNF778-DT, GPR107, LOC124903629, AGGF1, ODC1, CMIP, AMZ2,
PMS2P4, PCBP2, PRP4K, ZNF252P, LOC101929270, HMGXB4, MRPS31P5, CSAD, SELENOM, USP10, PIN4, RFX3, EPC2, PI4KB, ZNF572, ORC2, AL138831.1, EDF1, AC078852.2, HOXC9, SFPQ, SMIM13, TBL3, MILIP, CDCA5,
ENSG00000247324, TTLL4, AC093503.1, RPS27A, ENSG00000282870, RNH1, ENSG00000225650, ARL6, IPO9, WBP11, NINJ1, GLUD1P3, RBM8A, NASP, CDK16, ARL14EP, NDUFA5, TMEM223, ENSG00000258186, SIK2, LRRC37B, CEP44, OLFM2, MFAP1, RAD21,
THAP4, OSER1, FNIP1, RGS9, GPRC5A, ETAA1, GUSB, NFATC3, YWHAZ, NSUN2, ENSG00000259687, BUD31, MAPK12, ALG11, UBTD2, PA2G4, STK10, RAB3GAP2, ZNF7, PURPL, DNAJC17, ENSG00000173366, CCDC24, USP28, PSME4,
TMEM82, ZNF791, ENTPD6, CHCHD3, SBDS, MTERF3, GZF1, IER3IP1, NDUFA11, SMIM15, CSPP1, AP001269.4, PSMG4, FOXO3, AC092143.2, BX323046.1, GRN, TRIM56, STUB1, INTU, VMA21, NSMCE1, ENSG00000260927, CCDC86P2, LMNB1,
NUP50, ZNF341-AS1, ENSG00000274259, SEC24D, TMEM30A-DT, TIGD2, SLC9A7, NPR1, MFAP3, DNAL1, GEN1, ARMC1, POLD3, INTS11, GID4, POLR2L, CNGA4, SMCHD1, AP003306.1, ZNF407, SURF2, ERP44, PRPF38B, EGR1, SCAMP4,
FOSB, CD2AP, NPM1, ATG13, LOC100420879, TMLHE, AC093152.1, RNVU1-15, TK1, PEF1, AC087752.3, ANXA4, PNISR, TST, MIA2, FASTKD2, ROM1, DET1, ENSG00000273998, RAB33B, WDR11, ENSG00000228274, ZDHHC12, GBF1, BRF2,
AMDHD1, UPP1, CHIC2, BZW2, KDF1, CDIP1, ENSG00000232098, SCPEP1, PELP1, KATNBL1, HNRNPDL, PEX19, AC004069.1, AGBL5-AS1, ZNF682, TOMM6, ENSG00000280367, PARD6G-AS1, PTPN21, ADPRS, CHMP1A, AC091045.1, SNHG11, ITPR2, CPEB2-DT,
FANCA, ATAT1, LAP3, SLC39A11, PCBP1-AS1, ASXL2, MED27, NDFIP2-AS1, AL732314.6, FAM168B, APEX1, PCSK6, SIPA1L1, NPRL2, ENSG00000272931, CEP63, PNPLA8, FAH, TXNDC9, IFT20, MED15P9, LZTFL1, MAIP1, IGF2BP3, TM4SF1-AS1,
FASN, PCAT7, CTCF, SLC7A6, CKLF-CMTM1, SLC4A1AP, PRKACA, SHMT1, MAFF, UBR1, ERCC6, AC084125.1, SSRP1, ENSG00000283023, EIF1AX, MAPKAPK5, AAMDC, AL049597.2, ENSG00000280671, CGGBP1, HIBADH, C8orf76, BNC2, SCAF8, ZNF112,
FA2H, NOS3, ZNF582, NCAPH, SKIC8, TADA2A, TAF10, THBS3-AS1, NDUFA10, DAGLA, LZTR1, LSM10, VSIG1, COMMD6, PPARD, RNU6-1276P, SKP2, GPRC5B, ENSG00000262633, IKBIP, NAPA, AKR1A1, RBM17, EMSY, ANAPC15,
TOMM34, TRAPPC13, USPL1, ADD3-AS1, PRRT1B, LINC00910, SNAPIN, DNAJB9, GOPC, AC087388.1, ENSG00000269139, ENSG00000260537, AGO3, PCED1A, STX18-AS1, MZT2A, RBIS, ARHGEF17-AS1, TEN1-CDK3, WIPI2, UBR2, CCDC88B, CENPK, PIGO, GDF5,
CEP97, CDK9, XKR9, GTF2H1, ENSG00000277460, TIFA, FP565171.1, NDUFAF7, ALKBH6, VPS35L, ZAR1L, PAGR1, MYO1B, LYST, MLF2, ENSG00000272645, MSH3, DENND6B, ATP13A4, CASP8AP2, KNOP1, ZNF284, AL356859.1, DNAJC2, ZBTB20-AS4,
ZNF318, ENSG00000269145, AC008522.1, VPS9D1, C8B, IL4I1, LOC105374171, CASZ1, ANKRD62, TACO1, LIG3, SRI, ENSG00000267986, VGLL4, STK11, INO80E, LINC00523, ENSG00000272195, CMC1, ZBTB21, CFAP46, ABCC12, ATRX, TM9SF4, PIK3CA,
FBXO30, NQO1, EZH2, CCDC167, GSTZ1, HERPUD1, AC004908.2, TRABD2B, RARA, ZKSCAN2-DT, TBCC, GBA2, KIAA0513, ENSG00000277830, PTAR1, AC024575.1, FIP1L1, HDLBP, MMACHC, MAPK15, DPH5-DT, SH3YL1, ANKRD55-AS1, ZC2HC1A, ZNF747,
LLPH, CIZ1, ENSG00000273154, NIT2, AKIP1, ENSG00000259699, PPP1R26, AC009812.1, BUD13, KLHL22, SMCR8, AL627171.1, ERGIC3, WHR1, SEC61A2, CDNF, ENSG00000111780, KCNG3, ZNF321P, ZBTB4, LOC101929609, ORC4, DHX58, DHX38, ENSG00000273734,
PGF, ZFTRAF1, ENSG00000257800, ENSG00000275294, VCPKMT, NET1, ENSG00000271335, UBTD1, PRMT7, ABCD3, SLC35H1, ARFGAP3, DRC9, PNPLA4, EEF1B2, TDRKH-AS1, PSMA3, POT1, HEY1, HNRNPF, GLCE, ENSG00000177337, UBE2R2, DUSP6, SNRNP25,
RRP12, KLHDC3, SBNO1, NCAPD3, FKBP14, IFRD1, AC114956.1, ENSG00000279259, PPP2R3B, SENP1, ITM2C, MAFA, POM121L2, ENSG00000262587, ENSG00000163156, HCFC1R1, IQCK, UXT-AS1, SMIM19, PARN, RRAGB, MGME1, LL0XNC01-250H12.3, KRT10-AS1, PDXP,
CEP112, SNORD55, MLH1, ZNF527, ENSG00000235058, RNU1-1, TCAF1, ZNF780B, ENSG00000238058, TTC16, VDAC2, AP001437.1, MYO15B, GUK1, AC000035.1, MLXIP, SMUG1, SFXN4, TSNAX-DISC1, TXNDC5, TMCO2, PHF5A, CENATAC, MRPS18B, TIMM8B,
ENSG00000276386, RFNG, RNF168, CCNA2, TMED5, FAM187A, SS18L1, ENSG00000260565, DNTTIP1, RPP30, EIF4ENIF1, UGP2, LMLN, RNF185, YEATS4, PSMD2, RPL32P3, GCFC2, RPRD1A, CROT, CDK5, PSME3, TMEM39A, CCDC110, NOP56,
ENSG00000258256, WRN, ENSG00000269026, TNIP2, ZNF320, DDC, ITGA3, ZNF575, BISPR, BAIAP2, NDC80, MIDN, KCNIP3, GPX1, KDM1B, RRP36, SNAP47, PPP5C, GAR1, LINC01600, UXT, CRMP1, ENSG00000228242, TSPAN10, TF,
LINC01960, FSTL3, H2BC5, OAS3, MTMR10, CCND3, SLC27A1, ENSG00000225969, ZNF142, GPS1, HSDL2, PRSS27, PMS2, SEMA4C, HNRNPUL2-BSCL2, ENSG00000279306, LOC124901355, TTC32, NME1-NME2, SMAD4, PRXL2A, YAP1, ACTG1P25, HERPUD2, QPCTL,
MAFG, NOMO3, AC135178.4, GPBP1L1, ABCD4, RPL37A, GAN, GRB2, VWCE, APBA3, ATXN1, SLC10A7, HLTF, RND2, RBBP7, NSD3, FBXL18, LOC101928053, PPP1CA, VSIG10L, RMC1, ENSG00000260170, TEX10, L1CAM, ENSG00000241456,
ELL3, DIP2B, SPATA2, COX6B1, RIMKLB, RASA1, NECTIN2, REEP6, TOP1, UBA5, MAPKAP1, KDM6B, SELENOT, ZNF184, GEMIN6, MCFD2, LINC02985, HSPBP1, ELP3, MED28, SCAMP5, CREBZF, PHPT1, MBD5, RCAN3,
MRPS11, DNMT3A, ZNF391, TDRD3, FRS3, LINC00216, UBE2H, F12, ORC1, ZNF850-DT, PON2, ENSG00000281808, ENSG00000203321, MORN2, EFL1, UBA6-DT, ENSG00000214826, PLK2, ZBTB2, INTS8, DAXX, SEZ6L2, CYB561D2, EMC2, TRIM80P,
RBSN, GSK3B-DT, CSNK1D, NMRAL1, DST, LOC124907890, SMYD5, GINM1, NRAV, COMMD1, MYBBP1A, DLGAP1-AS6, ENSG00000259349, FAM81A, ENSG00000267598, UBQLN1-AS1, ZBTB14, STX16, EOLA1, CTU2, TMEM18, NUP107, AC006116.9, ZNF213, ENSG00000232104,
APBB2, AC006483.2, SCAP, FAM86GP, ATF7IP, CREB3L4, PRKDC, CBX3, ENSG00000283332, C17orf100, ATP2A2, BICDL1, ZNF331, H2AC12, ERI3, LINC03011, CFDP1, TMEM160, SMARCAL1, ABLIM3, PRIM2, RN7SKP114, ADGRG1, SDHA, PEX1,
POLD2, PSMD10, ENSG00000228667, CZIB-DT, HADHA, XPO5, NAT10, UNKL-AS1, LOC102723834, ENSG00000196826, RSAD1, ENSG00000230658, LINC02288, SLC68A1, ATP6V1E1, PINX1, NQO2, ITGB1-DT, GAREM1, KIAA1958, GSKIP, RBAK, AC118754.2, LINC01572, PCNA,
FMNL1, CCDC163, OGFOD2, INTS7, ENSG00000258623, BORCS5, PRKRIP1, SH3BP2, LINC01559, AC016903.1, GRAMD1A, ZNF513, DNPEP, DENND2C, TADA1, AC093249.2, CEP192, AL691482.3, ENSG00000258957, CENPF, KHK, USP7, DCK, ZNF530, ZNF174,
HDAC10, SCAF11, CLIP1, ENSG00000171714, UTP11, ENSG00000279742, TRMT44, RABGGTB, MDM2, IMPA1, HEXD, U2SURP-AS1, KRT87P, UQCC6, TFB1M, JUN, B4GALT7, RHOF, ENDOV, GPCPD1, DGUOK, LSM14A, SDR39U1, MAN2A1, MYO5C,
HYOU1, AGK, RALGAPA2, DUSP12, ZDHHC4, TOGARAM2, ZC3HC1, KCNJ11, DHPS, NFIB-AS1, ENSG00000259826, SNRNP200, MINCR, BAG5, TRAPPC2B, FGG, INHBA, UBE2F-SCLY, DYNLT3, SEC31B, SERP1, TEX264, ENSG00000261485, VLDLR, ZKSCAN3,
MRNIP, POU6F1, YIPF2, MIR5188, ADRA1A, OTUD4, SMPD1, ST7L, ENSG00000100101, TMEM63B, MTFMT, LRRC37A5P, ZNF589, TCIM, NF1, MBD1, DUBR, ENSG00000272459, MATCAP2, FAM227B, APOLD1, POLE, MSANTD2, ZNF185, EZR,
SECISBP2, NAA30, TULP3, GLRX3, RAD51, AC078846.1, SPRY4, CZIB, DBNL, TRIM35, GPR108, ENSG00000255568, COQ10A, AL137856.1, LINC00485, LRP10, OPHN1, ENSG00000261717, LINC01278, GLO1, ENSG00000272104, SLC35E1, AC084781.2, ERMP1, EPC1-AS1,
THBS3, WDR20, SPCS3, DVL1, EEF1AKMT2, AL445685.1, CDC42EP4, VPS26C, GRPEL2, SLC75A1, ZNF76, CCDC169, MCL1, SLC25A20, ZNF341, RPL13A, POP5, FOXD3, POC1B-GALNT4, OIP5-AS1, EIPR1, PEAK1, AC074327.1, SMIM12, LINC02410,
NMT1, IVD, TTLL11, MAU2, GBE1, ATP5F1D, SPAST, EZH1, CTSC, RIPOR1, MIR4449, LMO4, CEP95, OSGEPL1-AS1, THOC2, NR2F6, SLIRP, DAG1, INTS14, POLRMTP1, RNU2-63P, DTNA, HAL, TRMT61A, SEC31A,
AP2S1, WDR73, AC245014.1, ENSG00000281501, BCL10, POLM, MIR4522, ZBTB6, TYW1B, TOP2B, ENSG00000172014, JOSD1, ZNF561, CD99, ZC3H7A, TMEM134, PRPF19, GNAQ, MAP1LC3B, SPON2, ZC4H2, CCND1, TIMM23B, NOP10, ENSG00000267750,
PGLS-DT, TOR1AIP2, DAD1, MIR5588, TXLNG, ENSG00000255432, EID2, GADD45A, JAGN1, ENSG00000259319, USF1, ZNF223, ENSG00000258633, SMG6, LMF1, GNA11, AP002761.2, ERGIC1, PLXNB3, GLIS2-AS1, ZNF512B, ENSG00000215067, LINC01586, AL589990.1, ADARB1,
PPP1R3F, ARL5A, DGAT1, MVB12B, ENSG00000176222, RUNX2, RPS18, EML3, ATP6V0C, HBP1, ZBTB25, LRRC8A, JARID2, FAM86B2, EIF5A, PARP12, SLC39A13, TGM2, PHLDA2, ALG14, CIMIP5, ENSG00000228801, ACP2, SIRT3, MBTPS2,
NRBF2, EMC6, SNRPD3, SATB2, SAFB2, SH2B3, GAA, YBX1P7, RNF220, ACSL1, ZNF256, UBR5, INTS10, FNBP4, ELFN1-AS1, USP36, TIMM13, ICE1, PITX1-AS1, WASHC2FP, AC008440.3, WDR18, ENSG00000237301, FBXO48, ENSG00000186301,
TMA7, ENSG00000280186, ENSG00000231566, PBLD, ARHGAP19-SLIT1, TMEM169, CNOT2, RALGAPB, ENSG00000196096, TSGA10, AP1S1, TDP1, DCAF16, ACAD10, RNU6-1327P, ING1, STMN1, ARHGAP40, ENSG00000259784, CEBPG, ZNF446, DMPK, PSAP, TMEM161A, SIDT2,
DHX8, LSM2, SHLD1, RPL27A, LSM1, PNPLA7, SLC17A5, ENSG00000231840, POLR2J, RAD50, COPG2, ZNF451, BAP1, ZFHX3, CYP2J2, RBCK1, MTLN, ARHGDIA, ENSG00000256861, ZNF92, MYSM1, AUP1, RAB5C, LINC02243, CRTAP,
LRRC61, CAMK2D, TMEM218, GOLGA8A, RANBP3, NUP50-DT, PIP5KL1, ZNF641, NFXL1, ENSG00000268163, BRCC3, CCDC125, IMMT, AL021878.2, STC2, DNAJA1, CUEDC2, CDC26, RRS1-DT, WAC, CUX1, RPS4Y1, DCLRE1B, ACAA1, KRT10,
ZNF436, SSR1, SNU13, SRSF4, PITPNA, QRSL1, ASH2L, ENSG00000267905, FAM86JP, CTNNBIP1, SSBP3, RNA5S17, EGLN2, TFDP2, TRAM1, AMT, LIN37, RPL24, HEATR5A-DT, TOMM40, NRDE2, VTRNA1-3, GGNBP2, POC1A, USP42,
ENSG00000279576, AC016831.1, XPO6, EBAG9, NFKBIB, ENSG00000249967, EMC7, ZMAT2, HS1BP3, SMIM14, BATF2, LOC100288637, HEMK2, OCEL1, ELMOD2, MFF-DT, TONSL, KIF16B, STK40, NDUFAF2, HS3ST3B1, KCTD11, HNRNPC, ZNF598, GPNMB,
RNU6-883P, ENSG00000272647, WAPL-DT, ENSG00000260342, ADGRG6, PSCA, SLC66A2, ACOT2, EXOSC2, TTC27, KCNC1, POLR1A, ENSG00000214646, UPF1, OSBPL11, PRND, MTCO3P12, SELENOP, ENSG00000272145, ENSG00000273249, RNF213-AS1, RACK1, ZFAND2A-DT, GMFB, GNB1,
AC137590.2, ENSG00000266959, CARD8-AS1, DDX18, ENSG00000277142, ZNF680, AL449266.1, NDUFA6, TSN, ALKBH3, PTPDC1, EIF2S3, RPS19BP1, CCDC71, ZNF546, UTP6, ZNF66, SAFB, MAPK6, ARSG, POLR2B, TRMT2A, NTNG2, JMJD8, LMBR1L,
AC004241.4, ENSG00000260274, TRABD, HS2ST1, PTS, ECD, ACRBP, EVA1B, MSTO1, MRE11, ANKRD27, HOXA4, PXDC1, SETX, CEBPZ, CDT1, ZNF605, RPPH1, ARK2N, IL1RAP, U8, BCAR1, DALRD3, SQLE-DT, YKT6,
TSPAN31, DPY30, DCAF7, PDPR2P, SNHG15, UBALD1, DENND4C, PAICS, ZSCAN31, PTK2B, ANXA5, NCLN, MAP1A, NAALAD2, AL132857.1, BCKDHA, C5orf22, RCN2, ENSG00000261071, MRM1, ENSG00000261431, IFRD2, KCTD14, NT5E, SLC9A8,
BUD23, LGMN, AL596094.1, MINDY3, MINDY2, COA1, CCDC47, AP000640.1, ENSG00000267477, GFPT1, ENSG00000243024, CGB2, SNRPA1-DT, ENSG00000235214, ENSG00000270084, TCEA1, TAMM41, AC015802.5, BCAR3, CELSR3, NSUN3, RNU6-323P, TOM1, MIR7-3HG, PLD1,
PELATON, NUDT8, CKMT2-AS1, SNIP1, ZNF280B, LRRC71, SPATS2, MARF1, LDLRAD4, IL11RA, SSR4P1, EPG5, RHCE, ENSG00000258017, LRRC58, TMEM129, ATP6AP1, SASS6, TOX4, ENSG00000267416, SNX8, AC242426.3, REXO4, WDSUB1, HMG20B,
ENSG00000270775, JADE2, ENSG00000230530, TTC31, SMG7, CNOT1, AC108134.2, CWF19L1, ZNF776, ZCCHC4, ELN, HES1, SPCS3-AS1, DDX19B, AL020996.1, PPIL6, RNU6-611P, VRK1, KARS1, FIG4, BCAS3, DR1, MCM2, ZNF566-AS1, RDH14,
ENSG00000184414, C19orf25, MIR1302-3, PSMB3, MAML3, ZNF121, KIAA0825, CSRP1, EAF1, SREBF1, HRG, HYAL2, MICA, ACADVL, WIPF2, FASTKD5, MRPL21, SNUPN, SERPINA1, ENSG00000256566, STEAP2-AS1, GPAM, ENSG00000226853, RMDN2, ZNF221,
TAF7, RPL26L1-AS1, CIRBP, RP2, SRCAP-AS1, AIFM1, KIF22, C1GALT1C1L, AC135048.2, RBM15-AS1, ASB5, CFAP74, NSUN6, ASAH1, FUNDC2, IWS1, ENPP3, HPS5, DHRS7B, ATP5PB, NBPF15, MIR7-3, AC068831.6, HNF4A-AS1, ENSG00000181135,
YAP1-DT, FBXO33, ENSG00000242198, NTRAS, AC025437.4, BACE2, TFIP11, AC084398.2, FER, CNPY4, MTHFD2, ENSG00000236352, PHOSPHO2, ZNF878, GRIN1, ENSG00000247844, ENSG00000277809, QNG1, ENSG00000274760, OBI1, H2AC6, RGPD8, SLC19A3, THBS4, ENSG00000256879,
ZC3H18, NSMF, RUBCN, AL450468.2, CDAN1, ABCC5, GCGR, GPSM3, CEP78, TNKS2, RTEL1, ESRP1, MRPL4, SETD5, TINF2, TMEM150A, AP1S3, LRPPRC, TMEM147, AC006299.1, HAMP, FHL1P1, VWA8-AS1, TMEM41A, RNF11,
CLIC1, DCAF6, ENTREP3, AL358790.1, BRWD3, ZNF397, TMEM177, GSTA4, CCR1, XRCC2, FBXO7, EXOSC6, ZFP69, MTRR, SLC35E3, ZNF333, TULP4, GNE, SSU72, FYN, LIPT1, PIBF1, PIF1, ATL1, SFT2D2,
MIR3153, UACA, RAN, CCZ1P1, AP4M1, ENSG00000268750, TMEM126A, CFAP53, ANKRD1, PRRT3-AS1, THOC3, KCTD10, ATP8A1, SMOX, ABCG5, Z82244.2, CTTN, SERPINF2, ENSG00000237854, ABCB10, CTSV, ZNF398, WDR4, MCM10, CKAP2,
RAE1, SNAPC2, ATE1, BYSL, DENND10, TMEM248, AC003102.1, LPP, COPZ1, USP1, ENSG00000270673, PTPN23-DT, NOP53, RPS20, ATP6V1F, ENSG00000261886, TM4SF19, ENSG00000229666, SART1, SSU72-AS1, FAXDC2, PNPO, ABCA17P, SIVA1, LINC02366,
SLC44A1, PLOD3, NDUFB2-AS1, GALK2, MRPS25, CDKL4, PXN-AS1, EMG1, BCAN-AS2, IER5, ENSG00000233547, AC012313.9, MLLT3, AL121906.1, NORAD, COPS4, SYNGR4, CENPN, GPATCH3, MRPS18C, COG4, LINC01844, DEFA8P, RFESD, MED7,
GPANK1, DIP2C-AS1, HS6ST1, POLR2F, SYS1-DBNDD2, NLE1, ARG2, SNORA24, MST1, ZFHX3-AS1, PAFAH2, DHTKD1, MIR4733, AC118553.1, HNF1A-AS1, TNFSF9, ENTPD1-AS1, HNRNPH3, MSH6, ENSG00000178882, GPATCH8, FAM86EP, TMEM120B, CFAP54, PLBD2,
ARHGAP17, TBC1D1, METAP2, H2BC9, RNF25, CAMK2N1, ENSG00000258568, GFUS, RNF123, RGS20, KBTBD4, JSRP1, RBM38, ENSG00000272721, NKIRAS2, SBF2-AS1, CCDC6, FHIP1A-DT, AL139120.1, TRIM62, DDX39A, LMBRD1, MED25, ANKRD28, CALR3,
KLHL7, ENSG00000204188, CBR3-AS1, PRKCG, NUDT17, LOC124904048, SVIP, PRDM10, ILF2, CCT5, SLX4, TMEM106B, FAM174A, NFIA, ENSG00000236617, FGF18, PATZ1, DNM1L, ENSG00000272562, SMIM47, LOC107984948, SLC5A3, SNX27, ITFG1, ENSG00000264488,
TIMM10B, GTF2H4, MAGI2-AS3, FBXO36, RNF103-CHMP3, C20orf96, ZNF653, ENSG00000267475, ARMCX3, EPO, EXOSC4, UHRF2, YARS2, PRKCI, TMEM43, HSD3B7, SERF2, DNASE1, ACBD5, IRAK4, AC132872.1, NFYA, CDCA7L, NSMCE4A, FTH1,
ENSG00000166848, MIR4672, NABP2, DCTPP1, LACTB2, PSMC3IP, KLHDC4, RPS15A, MIR1289-1, C1orf35, EXOSC10, LPIN1, ZNF529, ENSG00000215790, GHDC, PPP4R3B-DT, NUTM1, H3C9P, OSBPL9, PLEKHG5, UGT2B7, SLCO4A1, SLC39A1, TRAPPC4, DCTN2,
TNFRSF14, CDC20-DT, UBE2Q2P1, WDR6, TBP, STX2, METTL6, ARMCX5, PARP4, CBX1, RNVU1-31, RHOT1, KRR1, TOR1AIP1, CEMP1, ADPGK, SCARB1, PXT1, NDUFB3, ENSG00000225506, MOB4, SLC20A2, FAM151B-DT, EPC1, RNASE2,
ENSG00000174840, ZBTB17, SERPINB5, UCKL1, BCORL1, TXN, SACK1G, FYRD1, THTPA, ENSG00000254860, FXR2, AC139530.1, B4GALT6, NLRC5, ATMIN, ORC5, ADAM22, PCMT1, ENSG00000279283, DELE1, TTC13, TMEM232, VPS13B-DT, SLC12A1, MPZL3,
C1S, RCBTB2, EFHC1, ZNF621, DLGAP4-AS1, CIB4, GTPBP8, ANKRD12, SF3B4, GLYR1, SREK1, LOC105374655, CLCN2, PPP3R1, ASCC3, SERINC1, FAM193A, AC002310.4, TWNK, RN7SL346P, SLC2A9-AS1, NFRKB, GINS4, NR6A1, UBE2D2,
AC005224.1, BIN1, PDCD2L, ZFP2, AL137802.2, ENSG00000259467, MRPL13, MATN1, ZNF180, SIN3B, POP7, POLR1F, PKLR, MRPS7, SNX30-DT, DNAJA2-DT, RPS6KC1, CMPK1, ENSG00000264538, AIP, ENSG00000280187, ABTB2, FKBP4, NFKB1, AL009181.1,
PTPRU, TSKU-AS1, TMEM167A, PCDH9, AC018926.2, MCTS1, STRIP1, NDUFV2, ZNF654, SLC35A1, ENSG00000145979, CHD6, ZNF428, TMX2, ARSK, MRPS35, SNORA73A, PDLIM2, BBIP1, ENSG00000233396, MPIG6B, ZNF143, TMEM260, PDS5A, PPP1R16A,
LRG1, COL4A5, ENSG00000267002, PLEKHA3, MARVELD1, LINC01270, ARL6IP5, S100A1, POLR3D, TEX2, RB1-DT, PHF3, ABCA4, RAB33B-AS1, CHMP7, ACTR8, MRPL17, GRPEL1, SPMIP4, NRL, ZSWIM3, NIPA1, AAK1, ANAPC10, LOC101929657,
RUFY2, BAMBI, ARL16, AIMP2, BCL6, KAT2A, CYP46A1, LUCAT1, KHNYN, BBS12, TRCR1, PEPD, ZNF317, THEM4, FADD, PIK3C3, RNF40, PAH, LOC105376060, ARHGAP22, BAG1, ENSG00000229947, SLC25A6, ENSG00000257878, MIR4536-1,
ZNF556, SOCS6, ENSG00000255585, SRP14-DT, POGK, ENSG00000277269, LY6S-AS1, LARP4B-DT, ENSG00000250264, CNKSR3, DPP3, RBM6, MTHFD1L, MLLT1, UICLM, CD276, C8orf44, FBH1, H4C2, DOC2A, AC242426.2, HDHD3, HOOK1, AHCTF1, RNA5SP21,
ZNF260, ENSG00000261029, DENND3-AS1, DTD1, ZSCAN5A-AS1, ENSG00000266302, STEAP1, LINC02356, GGH, ENSG00000141858, HOXA11-AS, CFAP68, AL451069.2, BEX1, CFAP119, EIF3M, AC016257.1, PDCD6IPP2, ZNF627, SUPT7L, ENSG00000269590, RNF13, FKBP10, LINC03146, ADCK1
